Organism: Mus musculus
Source: miEAA, miRTarBase mature

microRNAs (1):
mmu-miR-124-3p

microRNA set: Kcnab2
